PMC9301135-DataSheet1.xlsx-down Matrisome Genes TF pert-Unnamed 6
Homo sapiens, Enrichr library Rummagene signatures

Study: PMC9301135
Set type: gene sets mined from supplementary tables of open-access papers
Resource: https://rummagene.com/

Labelled down (9):
INHBB PXDN NTN4 IGFBPL1 GPC6 COL8A1 LOX FGF5 PRSS12
